microRNA set: KIAA1467
Species: Homo sapiens
Database: miEAA, NPInter mature

microRNAs (74):
hsa-miR-103b, hsa-miR-1207-3p, hsa-miR-1226-3p, hsa-miR-1244, hsa-miR-1266-5p, hsa-miR-128-3p, hsa-miR-1292-5p, hsa-miR-130a-3p, hsa-miR-135a-5p, hsa-miR-135b-3p, hsa-miR-136-3p, hsa-miR-140-3p, hsa-miR-149-3p, hsa-miR-15a-3p, hsa-miR-181a-3p, hsa-miR-181b-5p, hsa-miR-181c-3p, hsa-miR-181d-5p, hsa-miR-185-3p, hsa-miR-188-3p, hsa-miR-194-3p, hsa-miR-196a-3p, hsa-miR-1972, hsa-miR-204-5p, hsa-miR-211-5p,
hsa-miR-2115-3p, hsa-miR-214-3p, hsa-miR-218-2-3p, hsa-miR-23a-3p, hsa-miR-23b-3p, hsa-miR-23c, hsa-miR-29b-2-5p, hsa-miR-300, hsa-miR-3065-3p, hsa-miR-3120-3p, hsa-miR-3157-5p, hsa-miR-3193, hsa-miR-331-3p, hsa-miR-338-3p, hsa-miR-339-3p, hsa-miR-33a-3p, hsa-miR-33b-3p, hsa-miR-34b-3p, hsa-miR-378a-3p, hsa-miR-378b, hsa-miR-378c, hsa-miR-381-3p, hsa-miR-384, hsa-miR-422a, hsa-miR-4259,
hsa-miR-4262, hsa-miR-4270, hsa-miR-4306, hsa-miR-431-3p, hsa-miR-486-3p, hsa-miR-489-3p, hsa-miR-499a-3p, hsa-miR-513b-5p, hsa-miR-516a-3p, hsa-miR-516b-3p, hsa-miR-520f-3p, hsa-miR-521, hsa-miR-526b-3p, hsa-miR-532-3p, hsa-miR-581, hsa-miR-618, hsa-miR-629-3p, hsa-miR-646, hsa-miR-647, hsa-miR-648, hsa-miR-658, hsa-miR-670-3p, hsa-miR-874-3p, hsa-miR-892b
